Organism: Mus musculus
Source: miEAA, miRWalk Diseases mature

microRNAs (1):
mmu-miR-206-3p

microRNA set: Atrophy
